Organism: Mus musculus
Source: Mouse Genome Informatics, Mammalian Phenotype annotations of single-gene genotypes

Genes whose perturbation gives this phenotype (3):
- Kdr (kinase insert domain protein receptor): Kdr<orv>/Kdr<orv> PMID:21305688
- Med23 (mediator complex subunit 23): Med23<snouty>/Med23<snouty> PMID:21305688
- pal: pal/pal PMID:21305688

Phenotype: impaired cranial neural crest cell differentiation
abnormal or arrest of differentiation or patterning of the cranial neural crest cells
Identifier: MP:0012756
Synonyms: impaired cephalic NCC differentiation; impaired cephalic neural crest cell differentiation; impaired cranial NCC differentiation; impaired head NCC differentiation; impaired head neural crest cell differentiation
Parent terms: is a abnormal cranial neural crest cell morphology
